regulation of intracellular signal transduction (GO:1902531)
Caenorhabditis elegans, WormEnrichr library GO Biological Process AutoRIF Predicted zscore

Set type: genes predicted for the term from their co-expression with genes already linked to it

Genes (200):
F10E7.9, nhr-3, toe-4, T12A7.2, inx-1, mef-2, pde-4, Y97E10AR.1, scd-1, dys-1, trp-2, unc-7, unc-44, plx-2, unc-9, mnk-1, sad-1, cdh-1, nep-26, max-1, C29H12.6, unc-43, clip-1, cla-1, F21D12.3,
dgk-5, marc-5, pitp-1, hlh-30, slo-1, unc-80, aex-3, sma-9, ctbp-1, Y73F8A.5, unc-36, gbb-1, zag-1, W06H8.6, pdfr-1, nep-11, nlg-1, mfsd-6, rgs-6, zoo-1, nhr-1, daf-5, spc-1, mapk-15, unc-73,
zfh-2, rpi-2, exc-7, par-1, dlk-1, T28D6.4, bam-2, DH11.5, qui-1, nca-2, unc-2, F26F12.3, che-12, fln-2, nrx-1, frm-3, R04E5.8, spv-1, tpa-1, trk-1, Y64G10A.7, unc-104, let-526, ckk-1, ptp-3,
unc-26, madd-2, gpa-7, acy-1, dyn-1, unc-51, H10E21.5, gpcp-1, F33G12.6, F28E10.1, unc-70, F54C8.6, pde-1, fmil-1, C34F6.10, dgk-3, dgk-1, jph-1, K02A6.3, F32B5.7, dpy-21, T13H5.1, unc-79, ptp-1, rbf-1,
F28C1.3, nep-21, pkc-1, mig-39, ida-1, cfi-1, plc-1, sem-4, lin-59, abts-3, kin-29, tom-1, cdka-1, tub-2, pef-1, rbc-1, F54E4.3, egl-30, jac-1, rga-6, dop-5, ccb-1, sea-2, miz-1, lin-14,
cpna-5, twk-2, syg-1, che-3, pac-1, bug-1, syd-1, dyc-1, ZK287.1, jnk-1, frm-8, dmsr-8, gfrl-1, ptl-1, unc-33, unc-14, unc-103, egl-10, unc-1, frm-7, W03G11.4, wdfy-3, Y39G10AR.11, Y43F8C.3, ckr-2,
magi-1, gpb-1, atgp-1, olrn-1, nhr-88, unc-10, kpc-1, egl-19, ldb-1, egl-2, M02E1.1, rpm-1, daf-19, dep-1, mig-38, nlr-1, lgc-39, shn-1, K05F1.6, tax-6, gar-2, hda-4, unc-41, sipa-1, mpz-1,
egl-8, dip-2, vhp-1, kin-1, camt-1, daf-3, unc-53, Y54G2A.26, ilcr-1, sup-37, T04C9.1, lin-17, B0198.3, zfp-1, jip-1, hif-1, K09F5.6, C35E7.4, unc-13, pde-3, unc-49, unc-18, daf-4, lad-2, unc-16
